# abnormal crista ampullaris morphology

Organism: Mus musculus
Source: Mouse Genome Informatics, Mammalian Phenotype annotations of single-gene genotypes

any structural anomaly in the elevation found on the inner surface of the ampullae of each semicircular duct; filaments of the vestibular nerve pass through the crista to reach hair cells on its surface; the hair cells are capped by the cupula, a gelatinous protein-polysaccharide mass

Genes whose perturbation gives this phenotype (25):
- Hmx2 (H6 homeobox 2): Hmx2<tm1Tlu>/Hmx2<tm1Tlu> PMID:11748138
- Fgf10 (fibroblast growth factor 10): Fgf10<tm1Wss>/Fgf10<tm1Wss> PMID:12761848
- Slc26a4 (solute carrier family 26, member 4): Slc26a4<loop>/Slc26a4<loop> PMID:20442411
- Tbx10 (T-box 10): Tbx10<Dc>/Tbx10<+> PMID:5297683
- Zeb1 (zinc finger E-box binding homeobox 1): Zeb1<Tw>/Zeb1<+> PMID:13539273
- Bdnf (brain derived neurotrophic factor): Bdnf<tm1Jae>/Bdnf<tm1Jae> PMID:12620975; Bdnf<tm1(Ntf3)Pern>/Bdnf<tm1(Ntf3)Pern> PMID:12620975
- Kcnq1 (potassium voltage-gated channel, subfamily Q, member 1): Kcnq1<tm1Apf>/Kcnq1<tm1Apf> PMID:15891643
- Sig (sightless): Sig/Sig
- Mcoln3 (mucolipin 3): Mcoln3<Va>/Mcoln3<+>; Mcoln3<Va>/Mcoln3<Va>
- Hoxa1 (homeobox A1): Hoxa1<tm1Ipc>/Hoxa1<tm1Ipc> PMID:11528388
- Otog (otogelin): Otog<tm1Prs>/Otog<tm1Prs> PMID:10655058; Otog<twt>/Otog<twt> PMID:11178734; Otog<vbd>/Otog<vbd> PMID:26636018
- Gbx2 (gastrulation brain homeobox 2): Gbx2<tm1.1Mrt>/Gbx2<tm1.1Mrt> PMID:15829521
- Cacng2 (calcium channel, voltage-dependent, gamma subunit 2): Cacng2<stg>/Cacng2<stg> PMID:15283975
- Grxcr1 (glutaredoxin, cysteine rich 1): Grxcr1<pi>/Grxcr1<pi> PMID:13336002
- Kcne1 (potassium voltage-gated channel, Isk-related subfamily, member 1): Kcne1<tm1Sfh>/Kcne1<tm1Sfh> PMID:15243133
- Chd7 (chromodomain helicase DNA binding protein 7): Chd7<Gt(S20-7E1)Sor>/Chd7<+> PMID:17701983
- Dlx5 (distal-less homeobox 5): Dlx5<tm1Levi>/Dlx5<tm1Levi> PMID:10433909; Dlx5<tm1Levi>/Dlx5<tm1Levi> PMID:12142028
- Six1 (sine oculis-related homeobox 1): Six1<Cwe>/Six1<Cwe> PMID:19389353
- Hmx3 (H6 homeobox 3): Hmx3<tm1Tlu>/Hmx3<tm1Tlu> PMID:9435283; Hmx3<tm2Tlu>/Hmx3<tm2Tlu> PMID:9435283
- nv (Nijmegen waltzer): nv/nv
- Naglu (alpha-N-acetylglucosaminidase (Sanfilippo disease IIIB)): Naglu<tm1Efn>/Naglu<tm1Efn> PMID:17712420
- Srrm4 (serine/arginine repetitive matrix 4): Srrm4<bv>/Srrm4<bv>
- Jag1 (jagged 1): Jag1<Mhdahtu>/Jag1<+> PMID:11259677
- Slitrk6 (SLIT and NTRK-like family, member 6): Slitrk6<tm1.1Jaru>/Slitrk6<tm1.1Jaru> PMID:19936227
- Slc12a2 (solute carrier family 12, member 2): Slc12a2<K842*>/Slc12a2<K842*> PMID:24009395

Further genes annotated to more specific terms (5):
- Kcnj10 (potassium inwardly-rectifying channel, subfamily J, member 10)
- Pou4f3 (POU domain, class 4, transcription factor 3)
- Espn (espin)
- Ntrk2 (neurotrophic tyrosine kinase, receptor, type 2)
- Myo6 (myosin VI)

Identifier: MP:0004249
Synonyms: abnormal cristae morphology
Parent terms: is a abnormal semicircular canal ampulla morphology
Child terms with annotated genes: abnormal crista ampullaris neuroepithelium morphology (11)
